Organism: Homo sapiens
Source: Harmonizome dataset GO Biological Process Annotations 2015
Set type: biological process

Genes (59):
ACTB, ALDH1A3, ARX, ASCL1, ATP5PB, ATP5PF, BASP1, BCL2, CACNA1A, CASP5, CCDC14, CDC42, CHRNB2, CKB, CNP, COX6B1, DYNLL1, FGF9, FGFR3, FOXP2, G6PD, GLUD1, GNB4, HOXA1, HOXB1,
HOXB2, HSPA5, INA, KIRREL3, LOC102724334, MAOB, MAPKAP1, MBP, NDRG2, NDUFS3, NFIB, NKX2-1, PADI2, PHOX2A, PITX2, PLP1, POTEE, RAD1, RHOA, S100A1, SCRIB, SEC16A, SEC24B, SIRT2, SLC4A7,
SUDS3, SYNGR3, SYPL2, TTBK1, YWHAE, YWHAH, YWHAQ, ZNF148, ZNF430

Gene list: neural nucleus development
The biological process whose specific outcome is the progression of a neural nucleus from its initial condition to its mature state. A neural nucleus is an anatomical structure consisting of a discrete aggregate of neuronal soma. (Gene Ontology, GO_0048857)
Link: http://amigo.geneontology.org/amigo/term/GO:0048857
